Phenotype: abnormally decreased coiling of proximal tubule
Species: Xenopus laevis
Database: Xenbase phenotype annotations
Description: Abnormal(ly) decreased coiling of proximal tubule (Temporary definition).
Identifier: XPO:0115761

Genes whose perturbation gives this phenotype (2):
- hif1an.L (hypoxia inducible factor 1 subunit alpha inhibitor L homeolog): morpholino injection PMID:23793029
- hif1an.S (hypoxia inducible factor 1 subunit alpha inhibitor S homeolog): morpholino injection PMID:23793029
